# ZNF808 (zinc finger protein 808)

Organism: Homo sapiens
Source: ChEA3 tissue library, prostate
Content: genes co-expressed with the factor in samples of this tissue

Co-expressed genes (300):
ZNF708, ZNF417, BIRC6, ZNF780B, ZNF586, WDFY3, ZNF280D, BLTP1, ZNF141, UBN2, RBM12B, ZNF91, TAF1, PHC3, ZNF529, TAOK1, ZNF701, ZNF493, ALMS1, ZNF782, GCC2, USF3, ATAD2B, ZNF407, CENPC,
ZNF721, TET2, TNRC6B, SBF2, ZNF611, INO80D, BRWD1, ZNF160, ZNF841, BMS1P1, ZNF813, ZNF254, KMT2C, ERCC6L2, ZNF451, ZNF154, ZNF549, DIAPH2, POLR1HASP, SPDYE1, ZNF462, MKLN1, SMG1P1, ADGRV1, STX17,
KANSL1L, BPTF, MBD5, GOLGB1, RELCH, PIKFYVE, HELZ, ZNF790, ZFP14, ZNF345, CRYBG3, ZNF483, ZNF551, CPLANE1, RANBP2, ZNF606, ZNF431, RP11-274B21.1, ZNF737, HMBOX1, ZNF587, CTD-2245F17.3, ZNF507, ZNF573, GK5,
USP34, TTC6, ZNF891, KRABD5, ZNF621, TRIP11, ZNF528, TAB3, ZNF548, UTRN, LRP2BP, MPDZ, MGA, AP000769.1, ASH1L, ZNF320, PLEKHM3, ZNF587B, DPY19L3, SPDYE5, SPICE1, PDXDC2P, HAPSTR1, SUZ12P1, MYO9A,
ARID2, VPS13C, NOTCH2NLA, EPC1, ATM, GPATCH2L, ZNF264, PUS7L, HERC1, SHPRH, ZNF765, ZNF37A, TET1, ZNF880, MPV17L, ZNF33B, ZNF780A, CHD6, SMAD2, CHD9, MON2, HYCC2, ZKSCAN1, BAZ2B, N4BP2L2,
RALGAPA1, ZNF480, ZBTB37, N4BP2, HOOK3, ANKRD36, GTF2IP7, TTC3, SMG1, ATG2B, NBEA, POU5F2, CLASP2, ATF7IP, KCNJ13, ZNF426, NKTR, BCLAF3, ABCA5, LRRC37B, PIAS2, TIGD1, PCCA, ZNF283, RP11-1023L17.1,
DNAL1, CCSER1, RGPD5, ZNF559-ZNF177, ZNF562, SENP6, ZNF382, ZNF43, LRCH3, MRTFB, USP49, LONP2, MLH3, SYNJ2BP, ZNF814, ZNF525, RC3H1, ZNF81, CCDC171, AFF1, NFAT5, LRRC37A3, ARID1B, CCDC144BP, DTWD1,
ARHGEF38, PLEKHA5, NCOR1, BRAF, ZNF33A, XRN1, NHLRC2, UHRF2P1, MDM4, ZNF506, ZNF37BP, ZNF776, ZNF440, TTBK2, ZBTB44, BMS1P22, COBLL1, EFCAB13, ZBTB20, HLA-L, REV3L, SECISBP2L, RGPD8, RP11-124L9.2, FBXL20,
CFLAR, ZNF460, ZNF470, ATXN7L1, SMG1P3, PAPPA, CCDC66, ZNF773, CA5B, AGO3, LRRC37A4P, ZNF429, SPDYE16, POLK, TMEM161B, NOPCHAP1, CECR7, PATJ, ZNF546, MAGI1, THAP6, INTS6, ZNF224, TRPM7, LNPEP,
LATS1, CREBRF, AC024560.3, B4GALNT2, HOMER2, TEX9, BICRAL, GUSBP2, TIMM23B, ANKRD36B, ZNF557, YLPM1, ZNF44, SAR1B, RP11-252A24.2, ZNF577, KANSL1, SCAF11, RP11-255H23.2, KIAA0825, KMT2A, UTY, FAM241A, ZNF333, ZNF616,
ZNF233, RP11-226E21.4, ZNF552, GRK3, PFN1P2, CFAP70, ELK4, GOLGA4, ARL17B, SPG11, MLYCD, EXOSC6, TVP23C, ELF2, LPP, RGPD6, CDK12, AC073333.1, FSIP2, AC006116.20, ZNF638, DOP1A, ATRX, IPO5P1, ABCA9,
RPAP2, CCDC125, MED28, DENND4C, CARINH, RP11-9J18.1, VPS13D, WHAMMP3, DNAH14, ZNF761, MAP3K2, RORA, SLC60A2, MRE11, SMAD4, RIF1, AKAP11, DNAJB14, ZNF85, ZNF197, ZNF442, SETD2, ZNF445, ZNF441, DDX17
